negative regulation of leukocyte cell-cell adhesion
Homo sapiens, Harmonizome dataset GO Biological Process Annotations 2023

Any process that stops, prevents or reduces the frequency, rate or extent of leukocyte cell-cell adhesion. (Gene Ontology, GO_1903038)

Link: http://amigo.geneontology.org/amigo/term/GO_1903038
Set type: biological process
Association: gene-biological process associations from curated gene annotations
Measurement: association by literature curation

Genes (20):
ADTRP, AKT1, ASS1, CTSG, DUSP3, FGL1, GPNMB, IL4I1, ILDR2, JAK3, LAPTM5, LAX1, MIA3, PAG1, PPARA, PTPN22, TIGIT, TIPE2, VTCN1, WNK1
